# positive regulation of meiotic cell cycle (GO:0051446)

Organism: Caenorhabditis elegans
Source: WormEnrichr library GO Biological Process AutoRIF
Set type: genes linked to the term through PubMed papers that mention both

Genes (12):
cdk-1, let-60, rog-1, gld-2, gld-3, gld-1, fbf-2, mbk-2, egg-4, egg-5, mpk-1, fem-3
